Organism: Mus musculus
Source: TargetScan Mouse
Method: predicted from conserved seed matches in 3' UTRs; 8mer sites are usually the strongest, then 7mer-m8 and 7mer-A1

Predicted targets whose best site is 7mer-1a (292):
A730049H05Rik, Abca1, Abr, Adam10, Adam12, Adamts18, Adamts19, Adgrl1, Akirin1, Ank2, Ankrd11, Ap5m1, Apcdd1, Arf6, Arfgef1, Arhgap21, Arhgap26, Arhgef12, Arhgef26, Arl6ip6, Armc1, Atosb, Atp10a, Atxn7, Azi2,
B4galt1, Bag4, Bcl6, Bhlhe22, Bhlhe41, Bicd2, Bicral, Bmp2k, Brwd1, Btg1, C2cd5, Camkk2, Camsap2, Carm1, Cblb, Ccn2, Ccnj, Ccser2, Cd2ap, Cdc73, Cdh11, Cdh2, Cdh4, Cdk13, Cdr2l,
Cebpg, Celf1, Cfap77, Chd6, Chordc1, Chst2, Chsy1, Cilk1, Cltc, Cnrip1, Col11a1, Col22a1, Col5a1, Cops2, Cops7b, Cpeb2, Cpeb3, Cpeb4, Cped1, Crebbp, Ctdsp2, Ctnnbip1, Cyrib, D630045J12Rik, Dab2,
Dcaf7, Dcbld2, Ddx17, Ddx3x, Deptor, Dlg4, Dlgap2, Dnaja2, Dnmt3b, Dram1, Dyrk1a, Edrf1, Elavl3, Eml5, Emx2, Enox1, Ep300, Epas1, Epha5, Epha7, Eps15, Ero1b, Esr1, Esrrg, Etf1,
Etv3, Ext1, Eya3, Fbxo28, Fchsd2, Fgf18, Fign, Flvcr1, Foxf2, Foxn1, Fut9, Gabra4, Galnt10, Galnt7, Gata4, Gdf11, Gga3, Gnpnat1, Gpr161, Gpr21, Grin2b, Grsf1, Has2, Hipk1, Hipk2,
Hnrnpul1, Homer1, Hoxd13, Huwe1, Ice1, Ifngr2, Igsf3, Ipo7, Ippk, Itga6, Itpr1, Itprid2, Jam2, Kazn, Kcne4, Kcng3, Kdm6a, Kif21b, Klf4, Klhl18, Kmt5a, Kmt5c, Kpna3, Larp4b, Lef1,
Lhfpl4, Lhx1, Lin28b, Lingo1, Lman1, Lox, Loxl2, Lpar1, Lrch1, Lrp12, Lrrn3, Macir, Map1a, Map1b, Map3k2, Map3k21, Map3k9, Matr3, Mcc, Mef2c, Megf9, Memo1, Mex3c, Mfsd6, Mgat4a,
Mmp14, Mnx1, Mprip, Mtmr1, Mtpn, Mycbp, Nagpa, Neto1, Nhsl1, Nipbl, Nktr, Nlk, Nova1, Nras, Nrg2, Nsd2, Nsun3, Nup153, Nwd2, Oaf, Ocln, Pde4d, Pfdn4, Pgm2l1, Pgrmc2,
Phf20l1, Phf3, Pias1, Pik3c2a, Pik3r3, Pitx2, Ppig, Ppp1r15b, Prelp, Prkag2, Prkg1, Prorsd1, Prr5l, Ptpn3, Pwwp2a, Ranbp9, Rbm47, Rbmx, Reep3, Rfx3, Rimkla, Ryk, Sall3, Sar1b, Serp1,
Serpini1, Sesn3, Sh3rf1, Shc4, Slc25a20, Slc25a37, Slc26a4, Slc26a9, Slc6a6, Slc72a1, Slf2, Smndc1, Snx30, Sox17, Sox5, Spacdr, Srsf3, Stt3b, Sulf1, Syt2, Tab2, Tbc1d32, Tcf12, Tcf7l2, Tent5c,
Tesk2, Tfap2a, Tfap2c, Tfap2e, Tmem248, Tmem260, Tmem64, Tmem87b, Tmtc3, Tnks2, Top1, Tpd52, Tppp, Trp53inp2, Trp63, Trpc1, Trpc6, Trps1, Tspan14, Ttc28, Ttc9c, Tub, Ube2e2, Ube3a, Ubxn7,
Usp48, Usp53, Vdac1, Vma21, Vsig10, Wipf2, Ywhae, Zbtb20, Zbtb21, Zbtb7c, Zcchc2, Zfc3h1, Zfp326, Zfp385b, Zfp944, Znrf3, Zyg11b

Predicted targets whose best site is 7mer-m8 (181):
Abhd2, Abl2, Adat1, Adnp2, Agpat3, Akap6, Amot, Ankib1, Arhgap17, Arhgap32, Arhgap4, Arid2, Atp6v0a2, Atpaf1, Bbx, Bcs1l, Bhlhe40, Brwd3, C2cd2l, Capzb, Castor2, Ccdc171, Ccne1, Cdc37l1, Cdk2ap1,
Cdk2ap1rt, Celf2, Cep55, Col9a1, Cox5a, Crebl2, Crebrf, Crlf3, Cyp51, D030056L22Rik, Dcun1d1, Ddr2, Dennd10, Derl2, Dmd, Dmxl1, Dusp5, Edem3, Ehd1, Eif3a, Eif4g2, Eif5, Elavl2, Enc1, Entpd7,
Erlin1, Esco1, Esrp1, Fgf9, Fhip1a, Fhip1b, Fkbp3, Fosl2, Foxp1, Foxp2, Gimd1, Gm6133, Gpc4, Gpr146, Gtpbp8, Hacd1, Hao1, Hectd4, Hmga2, Hook1, Hp1bp3, Igf1, Intu, Ipmk, Jakmip2,
Jarid2, Kcnh7, Kifap3, Klf10, Klhl24, Kmt2c, Lama2, Larp4, Lcor, Lin52, Lmln, Lratd1, Lsm12, Ltbp1, Man2a1, Map10, Map3k1, Map9, Mb21d2, Mex3b, Mfap3l, Mfn1, Mib1, Mitf, Mob1a,
Morc4, Nek6, Nek9, Otud7a, Pan3, Pcdh9, Pck1, Pde4b, Pdgfra, Pdik1l, Peds1, Piwil2, Plp1, Ppp3r1, Ptp4a1, Pura, Pxylp1, Ranbp10, Rap1a, Rbms1, Rc3h2, Rcn1, Reep4, Rell1, Rlf,
Rnf215, Rp2, Rtn1, Sacs, Sall1, Sbno1, Sh3d19, Shroom3, Shtn1, Slc10a4, Slc16a6, Slc4a10, Slco5a1, Slx1b, Smad4, Srpk1, St3gal6, Strbp, Syncrip, Syt10, Tacc2, Taf12, Tcp11l2, Tmc6, Tmem131,
Tmem200b, Tmem33, Tram1, Trim71, Trp53inp1, Trpv3, Ttc21b, Ube2d1, Ube2k, Ubn2, Ubtd2, Uprt, Uqcc5, Usp27x, Usp3, Usp37, Vldlr, Wapl, Wdr20, Wnk3, Xkrx, Yipf4, Zbtb38, Zcchc24, Zdhhc7,
Zfhx3, Zfp217, Zfp516, Zfp697, Zfp882, Zfx

Predicted targets whose best site is 8mer (444):
Acsl3, Sec24a, Nedd4l, Baz2b, Cep68, Grpel1, Dusp4, Nus1, Tnrc6c, Arl4c, Plaa, Frat2, Lnx2, Bcl7b, Fam98b, Ssh2, Dock4, Creb1, Ghsr, Spred2, Cldnd1, Col1a2, Ulk1, Csnk1g1, Aspn,
Stmn1, Pgr, Ints2, Ccnjl, Krit1, Natd1, Adm, Fam98a, Cyp2u1, Sh3pxd2a, Ankrd52, Mapk6, Pim1, Pak2, Pdcd10, Med13l, Txndc15, Phldb2, Ccdc6, Akap7, Tmem184b, Ttc13, Patz1, Map2, U2surp,
Hoxd4, Commd1b, Ube4b, Clasp2, Kcnj2, Cdv3, Grhl3, Samd8, Fgd1, Spock2, Pmepa1, Senp5, Scaf8, Osbpl11, Itgb8, Sema6d, Plod2, Fbxo42, Slitrk2, Tmc7, Ssx2ip, Trappc4, Slc1a3, Dcbld1, Brap,
Shank2, Rassf3, St8sia4, Dnmt3a, Nfe2l3, Cd200, Pcnx1, Cep350, Slc38a2, Ptpn21, Styx-ps, Nsf, Tanc2, N4bp2l2, Btbd7, Crebzf, Styx, Ptpn13, Ctsl, Gmds, Peli2, Zic5, Tet1, Ret, Frk,
Cipc, Bloc1s2, Pitpnc1, Ube2w, Epb41l3, Gm14862, Slc19a2, Mab21l1, Zfp275, Dido1, St6gal2, Slc7a11, Per3, Cdk8, Otud1, Lpin1, Snn, Zfp410, Mfhas1, Socs7, Adam23, Gmfb, Atp1a2, Gins2, Hspa4l,
Rgs4, Zdhhc20, Hapln1, Thap2, Usp25, G3bp2, Hmga1b, Srcap, Socs6, Srgap1, Wwc2, Apc, Rhoq, Nudt11, Rad17, Fat1, Slc39a5, Lnpk, Ccnd2, Ccdc28a, Nid1, Slc4a4, Trib2, Stradb, Anks1,
Ptgs2, Mical3, Thrap3, B4galt4, Epc2, Mtfmt, Taok1, Ube2g1, Usp9x, Ndfip2, Ttpal, Mtx2, Ep400, Mllt3, Abi2, Dennd1b, Ankrd40cl, Zdhhc6, Slc22a23, Epha2, Slc12a2, Cacnb4, Tlr3, Magi3, Tmem178b,
Col10a1, Nab1, Pom121, Cmtm4, Vangl2, Rfx7, Phf21a, Amph, Tmem263, Kcnk1, Ctnnd2, Rbm20, Slc24a4, Ypel1, Mknk2, Kcnq4, Pcdh18, Cacna1c, Mxi1, Rap2c, Tbc1d30, Tet3, Il20, Bfar, Gpsm1,
Tgoln1, Tlcd4, Ppp2r3a, Zfp148, Zswim6, Ntn4, Ezh2, Zfp655, Mdn1, Ugt8a, Nucks1, Klhl42, Htr1b, Rnf149, Kbtbd8, Gad2, Atp11c, Pim3, Chac1, Adam17, Frmd4b, Mark1, Dnaaf6, Hephl1, Rtf1,
Twf1, Ntsr1, Nacc2, Zkscan16, 2510039O18Rik, Tmed10, Depdc1b, Bri3bp, Kcns2, Stk39, Tbc1d4, AU022252, Vmp1, Kpna2, Has3, Osbpl2, Nabp1, Zfp608, Rps6ka6, Ythdf3, Pdhx, Naa15, Pfkfb3, Evx2, Ammecr1,
Lpp, Erc2, Nampt, AI606181, Zbtb16, Dcdc2a, Hoxa9, Fbxo48, Psd3, Hoxd8, Abhd5, Ube2j1, Ptprd, Jag1, Gja3, Aldh5a1, Casz1, Sfmbt2, Gsk3b, Mmp16, Timcc, Itga5, Rgs17, Atf2, Lrat,
Ncam2, Wnt5a, Tnpo1, Palm3, Rest, Stox2, Usf3, Hectd3, Zbtb18, Cttnbp2nl, Trpc3, Slc35e2, Gm9956, Resf1, Prkcq, Rpgr, Inhba, Prkcd, Plxna2, Tob1, Hgf, Carmil1, Dars1, Gna13, Wnk1,
Gtf3c2, Arb2a, Lsm11, Fa2h, Celsr1, Slc1a1, Dapk1, Zfp462, Usp15, Msantd1, Camsap1, Mtdh, Grtp1, Tsc22d2, Bak1, Phf6, Skp2, Serbp1, Nceh1, Lnpep, Fam8a1, Zfp933, Relch, Srp19, Helz,
Zdhhc18, Pten, Sgcb, Rprd2, Grin2a, Ptx3, Cnnm2, Plcb1, Mtm1, Smad1, Grb10, Slc45a4, Gpr12, Dennd4a, Adamts6, Tmem68, Ubr3, Ubac1, Rspry1, E2f7, Tent2, Acvr1c, Rb1, Tigd4, Faim,
Copg2, 1110002E22Rik, Igsf10, Adra1a, Slc25a16, Ark2n, Grk2, Tab3, Kpna2rt, Plekhh1, Myo9a, Rcor1, Nap1l5, Tet2, Bcr, Greb1l, Minar2, Ube2h, Itga3, Ankrd63, Tmcc1, Tspan5, Acbd5, Nek10, Zfp266,
Adam9, Mier3, Pawr, Tnrc6b, Larp1, Mat2a, Chfr, Kpna6, Mras, Man1a2, Cenpl, Cks2, Rbm24, Rhou, Slc2a13, Irx2, Chic1, Nrip1, Dlg5, Tnrc6a, Adam19, Krt222, Otud4, Hpgd, Stac2,
Hoxa5, Cdk6, Als2, Rcn2, Cpsf2, A1cf, Zfp598, Rnf6, Slc25a36, Patl1, Col19a1, Rere, Atad2b, Rps6ka2, Ulk2, Cdh20, Fnip1, Eny2, App, Pja2, Nhs, Nup50, Mme, Capn10, Cemip2,
Scml4, Inhbb, Anks1b, Gmeb1, Ptbp2, Ppp3cb, Zfhx4, Bod1, AU040320, Pals2, Fbxl19, Gan, Rcbtb1, Kcnb2, Rbsn, Tmed2, Hmga1, Fbxo11, Abcc4

microRNA family: miR-26-5p
